PMC8067275 F1
Homo sapiens, Enrichr library PFOCR Pathways 2023

Study: PMC8067275
Set type: genes read from a pathway figure of a published paper
Resource: https://pfocr.wikipathways.org/

Genes (9):
AREG, CCN1, CCN2, LATS1, LATS2, MST1, NF2, TAFAZZIN, VGLL4
